# ZNF506 (zinc finger protein 506)

Organism: Homo sapiens
Source: ChEA3 tissue library, breast
Content: genes co-expressed with the factor in samples of this tissue

Co-expressed genes (300):
ZNF383, RPS6KA5, ZNF70, CA5A, SLC35E3, ZNF793, ZNF445, CYB5R5, KLRD1, ZKSCAN3, ATXN3, CSPG4P12, TRMT9B, KIR3DX1, MCF2L2, ACOT11, RASEF, CHST12, ZNF891, TRIM72, C4orf36, GABPB2, CYP3A5, ASB3, MTO1,
ZNF154, MTRFR, OLA1P3, WTIP, MORN3, GPALPP1, HINFP, SLFN12L, GALR1, SAG, FGF13, ZNF554, TOGARAM2, CDKL5, RP11-111M22.2, ZNF674, SLC30A4, RILPL2, RP11-455G16.1, ZNF562, CCDC125, RP11-169L17.3, GTF2IRD2, CRYBB2P1, PPP5D1P,
TMEM212, NOPCHAP1, KPNA5, LRRC57, ZNF829, ODF2L, WDPCP, CCDC30, HELB, ZNF850, ALG11, INTU, RPAP2, C5AR2, RP5-1000K24.2, ASPA, SULT1B1, CFLAR, HLA-DQA1, C2orf81, ASTN2, FAM241A, TMEM236, CCDC122, RNF125,
FBXO48, ZNF665, RP11-307A17.2, ORC4, ZNF670-ZNF695, MPV17L, DRAXIN, RP11-308D16.2, ZNF471, IGHVII-30-43, PCDHA4, ACBD7, DPY19L2P2, SFI1, CACNB4, DAPK2, C2orf92, ZNF713, C2CD3, MIPOL1, MIR9-1HG, MYLK3, FRK, SLC7A14, TCAF2,
INO80C, RP11-10O17.1, CNKSR3, PCDHB1, MORC4, CCR4, FBXL18, ZNF556, OPA3, NANOG, ZBTB25, ZNF519, NIBAN3, RP11-74M13.4, NPFFR1, YIPF4, TMEM192, XPNPEP3, ZNF667, PARP15, STK33, WDR31, ZNF483, CHST6, BLOC1S6,
PLCXD1, ZNF549, NMNAT1, UNC80, DNAL1, ALG14, OPHN1, HYKK, CFAP69, ATP9B, CACNA1A, AGO3, FAM228B, TCF23, SLC4A5, ADCY2, RAD51D, GSG1, RP11-153M7.3, ZNF493, SCAI, ZNF844, NOS1, CFAP92, ATP10B,
TBC1D32, SLC25A16, CLN5, AP4S1, ANKRD36BP2, METTL2B, ZNF8, ZNF774, GTF2IP7, CNR2, HEMK1, GNRHR2, CFAP221, ABCC9, PGBD4, ZNF440, TCEANC2, CCDC144A, HERC2P8, LRIG2, PEAK1, AC008072.1, ZNF766, FTO, SMAD2,
IZUMO1, ORAI2, AL023806.1, CYB5R4, PKD1L2, ZNF280D, ZNF429, CA5B, AC156455.2, ERVW-1, ZNF677, ADAM32, ARL10, GADL1, EYS, EFCAB11, KIAA1328, IDO2, HERC2P5, SCN3B, SLC38A6, TMEM45A, POLR1HASP, ZNF347, COL28A1,
C4BPB, PATE4, AC109486.1, CYSLTR1, CTCFL, TCTN1, TTC34, SMIM31, HNRNPA1P54, CROCCP3, ARHGAP22, ZNF765, KLHL33, SLC9A4, HTN1, PLEKHA5, ADAMTSL3, ATP6V0A2, ZNF568, ZNF225, CHRNA7, NPAP1, RP11-286N22.8, RILPL1, LCLAT1,
RDH16, AKR1B15, FAM153B, OR7D2, MSH5, ZNF546, SEC14L6, MAPKAPK5, KCNMB1, TVP23C, ZNF283, LRRTM4, CAPS2, ZNF439, TMEM182, TSLIG3C, TSPAN10, KCNA7, PGM5P2, SLC14A2, EPB41L4A, XKR4, MPLKIP, MED9, AGBL4,
IGFL4, AC017081.1, AC017081.3, SCAND2P, NEDD4, CECR7, TMEM116, SLC27A5, LYRM7, DACT3, ZNF345, CATSPERG, ZFP14, ZSCAN30, GPR82, ABRAXAS1, SNX29P2, SHISA9, FSIP2, ZNF605, ZNF396, EPPIN, ZNF611, DNAH9, CASP10,
TPH2, ZNF430, PGPEP1, ZNF264, SLC6A20, LRMDA, AL136097.1, SLC26A8, AC073333.1, L2HGDH, KCTD19, FCRL5, AF111168.1, SLC16A10, PAAF1, ORC6, XKR9, CTD-2311M21.2, CCDC90B, NPHP1, KIF6, ZNF527, LAIR1, GEMIN6, CHFR
